rno-miR-665
Rattus norvegicus, miRDB v6.0

Method: targets predicted by MirTarget, scored from 50 to 100; a score above 80 is most likely real

Predicted targets, score 80 to 90 (47):
- Gfra1 (GDNF family receptor alpha 1)
- Vav2 (vav guanine nucleotide exchange factor 2)
- Adprs (ADP-ribosylserine hydrolase)
- Slc23a2 (solute carrier family 23 member 2)
- Rap1a (RAP1A, member of RAS oncogene family)
- Isy1 (ISY1 spliceosome associated protein)
- RT1-Ba (RT1 class II, locus Ba)
- Cldn11 (claudin 11)
- Sdc1 (syndecan 1)
- Nudt4 (nudix hydrolase 4)
- Hars2 (histidyl-tRNA synthetase 2, mitochondrial)
- Zfp213 (zinc finger protein 213)
- Cdcp1 (CUB domain containing protein 1)
- Atp6v1g3 (ATPase H+ transporting V1 subunit G3)
- Slc6a7 (solute carrier family 6 member 7)
- Stk35 (serine/threonine kinase 35)
- Carhsp1 (calcium regulated heat stable protein 1)
- Tnrc6b (trinucleotide repeat containing adaptor 6B)
- Kdr (kinase insert domain receptor)
- Ppp1r15b (protein phosphatase 1, regulatory subunit 15B)
- Nsd1 (nuclear receptor binding SET domain protein 1)
- Derl1 (derlin 1)
- Cnr2 (cannabinoid receptor 2)
- Dvl1 (dishevelled segment polarity protein 1)
- Chkb (choline kinase beta)
- Vps39 (VPS39 subunit of HOPS complex)
- Rab2b (RAB2B, member RAS oncogene family)
- Fndc5 (fibronectin type III domain containing 5)
- Sarm1 (sterile alpha and TIR motif containing 1)
- Rfk (riboflavin kinase)
- Slirp (SRA stem-loop interacting RNA binding protein)
- Sdr16c6 (short chain dehydrogenase/reductase family 16C, member 6)
- Ercc6 (ERCC excision repair 6, chromatin remodeling factor)
- Ube2q1 (ubiquitin conjugating enzyme E2 Q1)
- Dmrt2 (doublesex and mab-3 related transcription factor 2)
- Tmed3 (transmembrane p24 trafficking protein 3)
- Mal (mal, T-cell differentiation protein)
- Akna (AT-hook transcription factor)
- Asb11 (ankyrin repeat and SOCS box containing 11)
- Dagla (diacylglycerol lipase, alpha)
- Prss8 (serine protease 8)
- Cerk (ceramide kinase)
- Bgn (biglycan)
- Cul2 (cullin 2)
- Vegfb (vascular endothelial growth factor B)
- Ctsg (cathepsin G)
- Pou2f3 (POU class 2 homeobox 3)

Predicted targets, score 90 to 100 (21):
Cab39, Cyth3, Eno2, Evl, Hoxb5, Ldlrap1, Map3k8, Morc2, Mtmr4, Nectin1, Opa3, Prkar1b, Prkcq, Sertm1, Smc1a, Srf, Syn1, Syndig1, Trim8, Txnl1, Zfp609
